GO term: aconitate hydratase activity
Species: Xenopus laevis
Database: Gene Ontology annotations
Description: Catalysis of the reaction: citrate = isocitrate. The reaction occurs in two steps: (1) citrate = cis-aconitate + H2O, (2) cis-aconitate + H2O = isocitrate. This reaction is the interconversion of citrate and isocitrate via the labile, enzyme-bound intermediate cis-aconitate. Water is removed from one part of the citrate molecule and added back to a different atom to form isocitrate.
Identifier: GO:0003994
Synonyms: aconitase activity
Parent terms: is a hydro-lyase activity
Aspect: molecular function
Evidence codes: IEA electronic annotation

Genes annotated directly (3):
- aco1.L (aconitase 1 L homeolog): enables, IEA
- aco2.L (aconitase 2 L homeolog): enables, IEA
- aco2.S (aconitase 2 S homeolog): enables, IEA
